Disease: Idiopathic premature ovarian failure
Species: Homo sapiens
Database: DisGeNET, all sources
UMLS: C4303510
Class: Disease or Syndrome

Score below 0.1, mostly text-mined (11):
ESR1 FMR1 FOXL2 TGFBR3 FOXE1 GALT INHA ADIPOQ CITED2 FST FIGLA
